Disease: combined oxidative phosphorylation deficiency 6
Species: Homo sapiens
Database: Rat Genome Database disease ontology annotations
Description: A combined oxidative phosphorylation deficiency that has material basis in hemizygous mutation in the AIFM1 gene on chromosome Xq26.1.
Identifier: DOID:0111502
Synonyms: COXPD6; mitochondrial encephalomyopathy due to combined oxidative phosphorylation defect 6; mitochondrial encephalomyopathy due to COXPD6; severe X-linked mitochondrial encephalomyopathy; X-linked mitochondrial encephalomyopathy
Parent terms: is a combined oxidative phosphorylation deficiency; is a X-linked recessive disease; is a mitochondrial encephalomyopathy
Evidence codes: IAGP association of genotype and phenotype

Genes annotated directly (1):
- AIFM1 (apoptosis inducing factor mitochondria associated 1): IAGP from OMIM
